Compound: 5-Fluorocytosine
Species: Homo sapiens
Database: DSigDB
Evidence: approved drug, PubChem bioassay activity

Targets (3):
- CASP1 (caspase 1)
- AR (androgen receptor): Potency 1.021 uM
- MCL1 (MCL1 apoptosis regulator, BCL2 family member)
